erythrokeratodermia variabilis
Homo sapiens, Harmonizome dataset DISEASES Text-mining Gene-Disease Association Evidence Scores

OMIM mapping confirmed by DO. [SN]. (Human Disease Ontology, DOID_0050467)

Set type: disease
Association: gene-disease associations from automated text-mining of biomedical literature
Measurement: association by text-mining

Genes (18):
- GJB3 (gap junction protein beta 3)
- GJB4 (gap junction protein beta 4)
- GJB5 (gap junction protein beta 5)
- GJB2 (gap junction protein beta 2)
- GJC3 (gap junction protein gamma 3)
- GJA4 (gap junction protein alpha 4)
- GJB6 (gap junction protein beta 6)
- LORICRIN (loricrin cornified envelope precursor protein)
- ANKK1 (ankyrin repeat and kinase domain containing 1)
- IGBP1 (immunoglobulin binding protein 1)
- MATN1 (matrilin 1)
- ELOVL4 (ELOVL fatty acid elongase 4)
- ALDH3A2 (aldehyde dehydrogenase 3 family member A2)
- KRT1 (keratin 1)
- GJA1 (gap junction protein alpha 1)
- TGM1 (transglutaminase 1)
- STS (steroid sulfatase)
- GJB1 (gap junction protein beta 1)
